Organism: Mus musculus
Source: miEAA, miRTarBase mature

microRNAs (9):
- mmu-miR-466d-5p
- mmu-miR-466f
- mmu-miR-466f-3p
- mmu-miR-466i-5p
- mmu-miR-466k
- mmu-miR-466l-5p
- mmu-miR-467f
- mmu-miR-681
- mmu-miR-696

microRNA set: Zfand2a
